Set: Glycogen storage disease type 6 due to phosphorylation
Species: Homo sapiens
Database: Enrichr library Rare Diseases AutoRIF ARCHS4 Predictions
Set type: genes associated with a disease
Resource: https://amp.pharm.mssm.edu/geneshot/

Genes (200):
A2M, ACADVL, ACSM5, ACTA1, ACTN3, ADSS1, AGT, ALB, ALDH4A1, ALPK3, AMBP, AMPD1, ANKRD23, APOA5, APOBEC2, APOC4-APOC2, APOH, ARAP1, ARG1, ARHGEF10L, ARHGEF11, ASB10, ASB2, ASGR2, ATP2A2,
ATRN, BAG6, C10orf71, C2, C3, C4A, C5, C8A, C8B, CA3, CACNA1S, CACNG1, CASQ1, CFB, CKM, CLIC5, COQ8A, CORO6, COX6A2, CPB2, CRAT, CTDSP1, CYP27A1, DCAF6, DHRS7C,
DNASE1L1, DNM2, DUSP13B, EHBP1L1, ENO3, EPHX1, ESRRA, F11, F2, F5, F7, FBP2, FGA, FGL1, FHL3, FITM1, FLII, FTCD, FURIN, FXYD1, FYCO1, GAA, GPT, H6PD, HGD,
HJV, HP, HPN, HPR, IGF2R, IL13RA1, ILRUN, INPPL1, ITIH1, ITIH2, ITIH3, ITIH4, JPH2, KHNYN, KIF1C, KLHL38, KLHL41, LAMP1, LDHD, LMOD2, LRRC14B, LRRC20, MAPKAPK2, MAT1A, MB,
MBL2, MFN2, MGAT1, MOGS, MST1, MST1P2, MYADML2, MYBPC1, MYBPC2, MYF6, MYH2, MYL1, MYLK2, MYO18A, MYOT, MYOZ1, MYPN, NFE2L1, NOP9, NT5C1A, NUCB1, OBSCN, OGDH, OGFR, ORM1,
ORM2, PACSIN3, PAH, PEBP4, PERM1, PFKFB1, PGAM2, PGM1, PLEKHM2, PLG, POR, PPDPFL, PPP1R3A, PPP1R3C, PPP6R2, PRKACA, PROB1, PROC, PRODH2, RAPGEF1, RNF123, RP11-766F14.2, RP5-966M1.6, RPL3L, RXRA,
RYR1, SCN4A, SEC16B, SEMA6C, SERPINA1, SERPIND1, SERPINF2, SGCA, SHISA4, SLC2A2, SLC38A3, SLN, SMCO1, SMTNL1, SMTNL2, STAC3, STBD1, STK40, STYXL2, SVIL, SYNPO, SYPL2, TCAP, TCEA3, TF,
TMBIM1, TMEM127, TMEM38A, TMEM52, TMEM63B, TMOD4, TNNC1, TNNC2, TNNI2, TNNT1, TNNT3, TOM1, TPCN1, TRDN, TRIM54, TXLNB, UCP3, UGT2B10, USF2, WDR81, WDTC1, XIRP2, ZNF710, ZNF865, ZSWIM8
